# amylin receptor complex 1

Organism: Gallus gallus
Source: Gene Ontology annotations
Aspect: cellular component
Evidence codes: IEA electronic annotation

A G protein-coupled receptor complex that serves as a receptor for amylin polypeptide (AMY) and consists of a calcitonin receptor (CTR/CALCR) and a receptor activity-modifying protein (RAMP) 1. Amylin receptor complex 1 (AMY1) also serves as a receptor for the calcitonin related peptide (CGRP) and adrenomedullin (AM/ADM).

Genes annotated directly (1):
- CALCR (calcitonin receptor): part of, IEA

Identifier: GO:0150056
Synonyms: AMY1 complex
Parent terms: is a amylin receptor complex
